# ZNF354B (zinc finger protein 354B)

Organism: Homo sapiens
Source: ChEA3 tissue library, prostate
Content: genes co-expressed with the factor in samples of this tissue

Co-expressed genes (300):
ATXN3, PLEKHA5, SMAD2, NPIPB4, CFLAR, MDM4, ACOT11, SMG1P7, RP11-437B10.1, ARID1B, DIP2C-AS1, TVP23C, RORA, ERVW-1, SHPRH, CCDC125, REV3L, WTIP, FGF13, ATM, MBD5, PIEZO2, MYO9A, AGO3, N4BP2L2,
ZNF483, NEDD4, MACF1, PBX1, RP11-9J18.1, UNC80, CC2D2A, ANKLE1, NOTCH2NLA, ZNF562, TNRC6B, NOPCHAP1, AKR1B15, CYB5R4, ANKRD44, ATXN1, PCSK7, CNKSR3, AC009060.1, RGPD5, ZBTB20, VPS13D, EXOSC6, KLRD1, FAM241A,
ZNF814, ENOSF1, ALPK1, SPATA31G1, PPP1R12B, SYNE1, HELB, CARINH, AC073333.1, AL023806.1, GOLGA2P5, CATSPER2, AMN1, ZNF277, TEX9, CSPG4P12, AP000347.2, KYNU, ANKRD36, ZNF587B, RP11-452D2.2, B4GALNT2, STAG3, RABGAP1L, STK33,
ALG11, RP11-124L9.2, ZNF519, ZNF445, RP11-188C12.2, INTS6, ODF2L, FRMD4A, HERC1, REL, ZNF333, ADGB, POU5F2, MYORG, AOPEP, SMG1P1, ZNF493, SETBP1, GADL1, RPAP2, ABCA6, RUFY3, CFAP70, FSIP2, STARD9,
GTF2IRD2, PREX2, NUTM2G, RP11-274B21.1, C4BPB, ZNF37BP, RP11-10O17.1, HLA-DQA1, SLC14A2, SMG1, TSHZ2, ARL17B, SCART1, TCF4, POLR2J3, ZSCAN30, AC092881.1, AL136097.1, RP11-347C12.1, GPATCH2L, BLTP1, LRRTM2, PLA2R1, INSYN2A, SLFN12L,
ICA1L, SMG6, NBPF9, INO80D, VPS13C, TSSC2, LINC02898, CHD2, PDE6A, BBIP1, POC1B, ZNF891, KLF8, ARL10, RP11-455G16.1, NHSL2, DDHD1, UBAP1L, MPDZ, TET2, OLA1P3, C2CD3, AHNAK, CLN5, ATP9B,
CACNB2, NUTM2D, SMG1P3, KCNE4, LRRC37A3, TIGD1, LRP6, UTRN, MLYCD, ZNF841, FARP1, RBM47, RBMS3, LPP, ZNF670-ZNF695, LRRN3, PHLDB1, PAPPA, ABCA5, AC008072.1, HLA-L, ZNF417, BAZ2B, SLC27A5, SECISBP2,
SYT2, HOOK3, MAML2, SLC2A3, MPV17L, SPATA6L, DYNAP, ZFP14, ZNF439, CAPS2, NKTR, ZBTB37, APOL4, CPLANE1, KIAA0825, ITK, COA1, WDPCP, LTO1, FRK, ZNF470, ABCA9, ZEB2, SPDYE10, ZNF331,
ZNF586, POLR2J2, CCDC122, PHC3, MAGI2, SLF2, C12orf76, ZNF280D, EFHC1, TMEM212, NT5DC3, DMD, ACSM2A, BCAS3, DPY19L2P2, AC109486.1, ASH1L, BRWD1, SHROOM4, PPP2R2B, MIPOL1, EFCAB12, SPDYE16, YAF2, WDR27,
PEAK1, KATNAL2, CACNA1C, SFT2D2, PIGL, GK5, TPCN2, AKAP13, PSMG4, ASPA, TAS2R30, TPH2, CHD9, ZNF233, GSG1, AF111168.1, ECHDC2, ABI2, GOLGA8N, AP3B2, KIR3DX1, KLHL6, ADGRE2, ZNF26, AC010970.2,
RP11-216M21.1, NIBAN3, FBXL20, INTU, KPNA5, UNC5C, COL4A3, ZNF875, ZNF224, SBF2, MGA, LDLRAD4, INO80C, CA5B, PARD3B, RIC3, KMT2A, CARD8, KCNJ5, CGNL1, BNC2, TCAF2, SHC4, NUTM2B, RALGAPA1,
GPALPP1, MED28, PCDHA4, SYTL4, MACROD2, CEP112, TMEM45A, ZNF506, ZDHHC15, AP4S1, CRLF3, ACAP1, PARP11, CHST12, CRYBG3, KANSL1, CEP43, PRR34, DACT3, TBCK, THADA, AAK1, PFN1P2, ACSF3, CDKL5
